Gene list: myh11
Species: Homo sapiens
Database: Harmonizome dataset GeneRIF Biological Term Annotations
Description: myosin, heavy chain 11, smooth muscle. The protein encoded by this gene is a smooth muscle myosin belonging to the myosin heavy chain family. The gene product is a subunit of a hexameric protein that consists of two heavy chain subunits and two pairs of non-identical light chain subunits. It functions as a major contractile protein, converting chemical energy into mechanical energy through the hydrolysis of ATP. The gene encoding a human ortholog of rat NUDE1 is transcribed from the reverse strand of this gene, and its 3' end overlaps with that of the latter. The pericentric inversion of chromosome 16 [inv(16)(p13q22)] produces a chimeric transcript that encodes a protein consisting of the first 165 residues from the N terminus of core-binding factor beta in a fusion with the C-terminal portion of the smooth muscle myosin heavy chain. This chromosomal rearrangement is associated with acute myeloid leukemia of the M4Eo subtype. Alternative splicing generates isoforms that are differentially expressed, with ratios changing during muscle cell maturation. Alternatively spliced transcript variants encoding different isoforms have been identified. [provided by RefSeq, Jul 2008] (NCBI Entrez Gene Database, 4629)
Set type: biological term
Association: gene-biological term associations from literature-supported statements describing functions of genes
Measurement: association by literature curation

Genes (7):
IGF1, SLC2A10, ACTA2, MYH11, COL3A1, AGT, PLOD1
